Organism: Homo sapiens
Source: Human Phenotype Ontology gene annotations

Genes with this phenotype in their diseases (1):
- OCRL (OCRL inositol polyphosphate-5-phosphatase): oculocerebrorenal syndrome (OMIM:309000)

Phenotype: Dense posterior cortical cataract
A type of posterior cortical cataract characterized by dense lenticular opacities.
Identifier: HP:0007948
Parent terms: is a Posterior cortical cataract
